Gene set: Yellow Fever
Species: Homo sapiens
Database: Harmonizome dataset HuGE Navigator Gene-Phenotype Associations
Description: A viral infectious disease that results_in infection, has_material_basis_in Yellow fever virus, which is transmitted_by Aedes, transmitted_by Haemagogus, or transmitted_by Sabethes species of mosquitoes. The infection has_symptom fever, has_symptom muscle pain, has_symptom backache, has_symptom headache, has_symptom shivers, has_symptom loss of appetite, has_symptom jaundice, and has_symptom bleeding from the mouth, nose, eyes or stomach leading to vomitus containing blood. (Human Disease Ontology, DOID_9682)
Set type: phenotype
Association: gene-phenotype associations by automated GWAS curation
Measurement: genetic association by text-mining

Genes (1):
- IL33R (interleukin 33 receptor)
